cone-rod dystrophy 16
Danio rerio, Alliance of Genome Resources disease annotations

A cone-rod dystrophy that has material basis in homozygous or compound heterozygous mutation in the C8ORF37 gene on chromosome 8q22.

Identifier: DOID:0111022
Synonyms: CORD16
Parent terms: is a cone-rod dystrophy; is a retinitis pigmentosa
Evidence codes: IEA electronic annotation

Associated genes (1):
- cfap418 (cilia and flagella associated protein 418): implicated via orthology, IEA based on CFAP418 (Hsa), Cfap418 (Mmu)
